Organism: Mus musculus
Source: Gene Ontology annotations
Aspect: cellular component
Further genes annotated only to more specific terms: 868
Evidence codes: EXP inferred from experiment; IBA biological aspect of ancestor; IDA direct assay; IEA electronic annotation; ISO sequence orthology; ISS sequence or structural similarity; TAS traceable author statement

Genes annotated directly (62):
- Abca13 (ATP-binding cassette, sub-family A member 13): located in, EXP PMID:33478937; IEA; ISO
- Abcg4 (ATP binding cassette subfamily G member 4): located in, EXP PMID:17916878; IEA
- Ahnak2 (AHNAK nucleoprotein 2): located in, IDA (part of T-tubule; part of sarcolemma; part of cardiac muscle cell) PMID:15007166
- Appbp2 (amyloid beta precursor protein binding protein 2): located in, ISO; IEA
- Aqp2 (aquaporin 2): located in, EXP PMID:10191086; IEA; ISO
- Aqp5 (aquaporin 5): located in, EXP PMID:23473857; ISS; IEA; ISO
- Aqp6 (aquaporin 6): is active in, IBA | located in, ISS; IEA; ISO
- Aqp7 (aquaporin 7): located in, EXP PMID:25643985; IEA
- Cyb561d2 (cytochrome b-561 domain containing 2): located in, EXP PMID:17938141; IEA
- Dysf (dysferlin): located in, EXP PMID:12736685; TAS; IEA
- Eef1ece2 (Eef1akmt4-endothelin converting enzyme 2 readthrough): located in, ISS; ISO
- Fer1l5 (fer-1 like family member 5): located in, IDA PMID:33182221; IEA
- Flrt1 (fibronectin leucine rich transmembrane protein 1): located in, EXP PMID:16872596; EXP PMID:20421966; IEA
- Fmn2 (formin 2): located in, IDA PMID:21983562; IEA
- Fzd6 (frizzled class receptor 6): located in, EXP PMID:16495441; IEA
- Gbp2 (guanylate binding protein 2): located in, EXP PMID:18025219; EXP PMID:31964735; IEA; ISO
- Gbp2b (guanylate binding protein 2b): located in, EXP PMID:18025219; EXP PMID:21551061; IEA; ISO
- Gbp5 (guanylate binding protein 5): located in, EXP PMID:18025219; IEA
- Gbp7 (guanylate binding protein 7): located in, EXP PMID:18025219; EXP PMID:21551061; EXP PMID:31689351; EXP PMID:31964735; 1 more
- Grin2a (glutamate receptor, ionotropic, NMDA2A (epsilon 1)): located in, EXP PMID:28469074; IEA
- Htt (huntingtin): located in, ISO; IEA
- Igtp (interferon gamma induced GTPase): located in, EXP PMID:18765738; EXP PMID:23785284; IEA
- Irgm2 (immunity-related GTPase family M member 2): located in, EXP PMID:34078740; IEA
- Kcnj4 (potassium inwardly-rectifying channel, subfamily J, member 4): located in, EXP PMID:16855024; IEA
- Lamp5 (lysosomal-associated membrane protein family, member 5): located in, IDA PMID:17215451; IEA
- Lnpep (leucyl/cystinyl aminopeptidase): located in, IDA PMID:12490950; TAS
- Malrd1 (MAM and LDL receptor class A domain containing 1): located in, EXP PMID:23747249; IEA
- Mpeg1 (macrophage expressed gene 1): located in, EXP PMID:26402460; EXP PMID:26418746; EXP PMID:35471730; IEA; 1 more
- Mreg (melanoregulin): located in, IDA PMID:19240024; IEA
- Myo1c (myosin IC): located in, IDA PMID:12490950
- Nsg2 (neuron specific gene family member 2): located in, IDA PMID:7829526; IEA
- Pkd2 (polycystin 2, transient receptor potential cation channel): located in, EXP PMID:10770959; EXP PMID:16551655; EXP PMID:9568711; IEA; 1 more
- Rab10 (RAB10, member RAS oncogene family): located in, TAS; IEA
- Rab13 (RAB13, member RAS oncogene family): located in, TAS; ISS; IEA; ISO
- Rab14 (RAB14, member RAS oncogene family): located in, TAS; IEA
- Rab21 (RAB21, member RAS oncogene family): located in, EXP PMID:16754960; IEA; ISO
- Rab4a (RAB4A, member RAS oncogene family): located in, TAS; IEA
- Rab9 (RAB9, member RAS oncogene family): located in, IDA PMID:25220469; ISS; IEA; ISO
- Scamp1 (secretory carrier membrane protein 1): located in, IDA PMID:12490950
- Sgsm1 (small G protein signaling modulator 1): located in, IDA PMID:25220469; IEA; ISO
- Slc26a6 (solute carrier family 26, member 6): located in, EXP PMID:16532010; IEA
- Slc2a4 (solute carrier family 2 (facilitated glucose transporter), member 4): located in, TAS PMID:12297296; IDA PMID:12490950; IDA PMID:26240143; IDA PMID:26629404; 1 more
- Slc75a1 (solute carrier family 75 member 1): located in, IEA; ISO PMID:18638446
- Snx19 (sorting nexin 19): located in, EXP PMID:25148684; IEA
- Sorcs2 (sortilin-related VPS10 domain containing receptor 2): located in, EXP PMID:28469074; EXP PMID:30840898; IEA; ISO
- Sort1 (sortilin 1): located in, IDA PMID:12490950; IDA PMID:26629404
- Spire1 (spire type actin nucleation factor 1): is active in, IBA | located in, IDA PMID:21983562; IEA
- Spire2 (spire type actin nucleation factor 2): is active in, IBA | located in, IDA PMID:21983562; IEA
- Syt11 (synaptotagmin XI): located in, EXP PMID:30808661; IEA
- Tmem67 (transmembrane protein 67): located in, IDA PMID:19815549; ISO
- Trarg1 (trafficking regulator of GLUT4 (SLC2A4) 1): is active in, IBA | located in, IDA PMID:26240143; IDA PMID:26629404; ISO
- Trim72 (tripartite motif-containing 72): located in, IDA PMID:19029292; IDA PMID:19043407; TAS; IEA
- Trpm2 (transient receptor potential cation channel, subfamily M, member 2): located in, IDA PMID:21753080
- Trpm7 (transient receptor potential cation channel, subfamily M, member 7): located in, EXP PMID:28696294; IEA
- Ulk1 (unc-51 like kinase 1): located in, IDA (part of granule cell) PMID:15014045
- Vamp2 (vesicle-associated membrane protein 2): located in, IDA PMID:12490950; TAS
- Vamp5 (vesicle-associated membrane protein 5): located in, IDA (part of myotube) PMID:9725904
- Vopp1 (vesicular, overexpressed in cancer, prosurvival protein 1): located in, IEA; ISS; ISO
- Wls (wntless WNT ligand secretion mediator): located in, EXP PMID:19841259; IEA
- Zdhhc13 (zinc finger, DHHC domain containing 13): located in, EXP PMID:18794299; IEA
- Zdhhc20 (zinc finger, DHHC domain containing 20): is active in, IDA PMID:38198890
- Znrf2 (zinc and ring finger 2): located in, IEA; ISO PMID:22797923

Genes annotated directly: located in, IEA (54):
Agtrap, Ap1s1, Ap1s2, Ap1s3, Ap3m1, Ap3m2, Ap3s1, Ap3s2, Appl2, Arhgap21, Atp6ap1, Atp6ap1l, Atp8a1, Baiap2l2, Cadps2, Caly, Camkv, Clta, Cltb, Cltc, Dennd4c, Dtnbp1, Ece2, Kifc3, Lrig3,
Marchf1, Marchf11, Marchf3, Nmnat2, Pacsin1, Pigr, Rab4b, Rap2b, Sh3kbp1, Slc11a1, Slc11a2, Snx15, Snx21, Snx22, Snx24, Snx33, Snx5, Sypl1, Syt13, Syt4, Taok2, Tnk2, Tor1a, Tyrp1, Ulk2,
Vamp1, Vamp4, Vamp8, Ykt6

Genes annotated directly: located in, ISO (6):
B4galnt2, Gprc5a, Pfpl, Slc12a2, Snca, Th

Genes annotated directly: located in, ISS; IEA; ISO (35):
- Abca3 (ATP-binding cassette, sub-family A member 3)
- Ap1g2 (adaptor protein complex AP-1, gamma 2 subunit)
- Aqp11 (aquaporin 11)
- Bace1 (beta-site APP cleaving enzyme 1)
- C2cd5 (C2 calcium-dependent domain containing 5)
- Dse (dermatan sulfate epimerase)
- Entpd7 (ectonucleoside triphosphate diphosphohydrolase 7)
- Gabarapl1 (GABA type A receptor associated protein like 1)
- Gde1 (glycerophosphodiester phosphodiesterase 1)
- Gper1 (G protein-coupled estrogen receptor 1)
- Iyd (iodotyrosine deiodinase)
- Kcnq1 (potassium voltage-gated channel, subfamily Q, member 1)
- Lamp3 (lysosomal-associated membrane protein 3)
- Marchf8 (membrane associated ring-CH-type finger 8)
- Mcoln1 (mucolipin 1)
- Myof (myoferlin)
- Ncstn (nicastrin)
- Nde1 (nudE neurodevelopment protein 1)
- Nsg1 (neuron specific gene family member 1)
- Pde6d (phosphodiesterase 6D, cGMP-specific, rod, delta)
- Rab11a (RAB11A, member RAS oncogene family)
- Rab39b (RAB39B, member RAS oncogene family)
- Rnf144a (ring finger protein 144A)
- Scnn1b (sodium channel, nonvoltage-gated 1 beta)
- Sh3bp5 (SH3-domain binding protein 5 (BTK-associated))
- Slc2a8 (solute carrier family 2, (facilitated glucose transporter), member 8)
- Slc30a1 (solute carrier family 30 (zinc transporter), member 1)
- Slc31a2 (solute carrier family 31, member 2)
- Slc39a13 (solute carrier family 39 (metal ion transporter), member 13)
- Smagp (small cell adhesion glycoprotein)
- Snx17 (sorting nexin 17)
- Snx18 (sorting nexin 18)
- Snx9 (sorting nexin 9)
- Whamm (WAS protein homolog associated with actin, golgi membranes and microtubules)
- Zdhhc17 (zinc finger, DHHC domain containing 17)

Genes annotated directly: located in, IEA; ISO (6):
Clip1, Slc30a3, Pacsin2, Ankrd27, Syngr2, Slc30a2

Genes annotated directly: located in, ISS; IEA (15):
Anxa1, Clic4, Disp3, Gabra1, Gabra2, Gabrb3, Gabrg2, Gpr18, Gprc5b, Saysd1, Slc32a1, Tbc1d24, Tmed2, Tmem184a, Zpld1

Genes annotated directly: located in, TAS (4):
Rala, Rab8a, Tbc1d4, Aspscr1

GO term: cytoplasmic vesicle membrane
The lipid bilayer surrounding a cytoplasmic vesicle.
Identifier: GO:0030659
Parent terms: is a vesicle membrane; part of cytoplasmic vesicle
Child terms with annotated genes: inner acrosomal membrane (10); outer acrosomal membrane (10); endosome membrane (538); transport vesicle membrane (261); Golgi-associated vesicle membrane (50); coated vesicle membrane (129); endocytic vesicle membrane (106); secretory granule membrane (125); pigment granule membrane (23); rod photoreceptor disc membrane (7); endosomal intralumenal vesicle membrane (1); STING complex (1)
